Organism: Homo sapiens
Source: miEAA, miRPathDB Reactome mature

microRNAs (2):
- hsa-miR-378a-3p
- hsa-miR-455-5p

microRNA set: Biotin transport and metabolism
